concave side of sperm head (GO:0061830)
Mus musculus, miEAA, GO Annotations indirect mature

microRNAs (11):
mmu-miR-2183, mmu-miR-297a-5p, mmu-miR-297b-5p, mmu-miR-297c-5p, mmu-miR-466d-5p, mmu-miR-466i-5p, mmu-miR-466k, mmu-miR-466l-5p, mmu-miR-466n-3p, mmu-miR-694, mmu-miR-7b-5p
